microRNA set: TMEM237
Species: Homo sapiens
Database: miEAA, miRTarBase mature

microRNAs (13):
- hsa-miR-3926
- hsa-miR-29a-3p
- hsa-miR-1972
- hsa-miR-3065-3p
- hsa-miR-149-5p
- hsa-miR-29c-3p
- hsa-miR-548t-3p
- hsa-miR-6721-5p
- hsa-miR-4733-3p
- hsa-miR-29b-3p
- hsa-miR-548ap-3p
- hsa-miR-1911-3p
- hsa-miR-548aa
